Gene set: cecum cancer cell line
Species: Homo sapiens
Database: Harmonizome dataset TISSUES Text-mining Tissue Protein Expression Evidence Scores
Set type: tissue
Association: protein-tissue associations from automated text-mining of biomedical literature
Measurement: association by text-mining

Genes (44):
GCG, GNAT3, PCSK1, LRATD2, GPBAR1, NSMCE2, EDA2R, EDAR, TAS2R38, TRIB1, NR1H4, IRS2, GLP2R, STC1, ITPR2, SLC27A4, GPR119, XCR1, NDUFB9, MTSS1, INS, DPP4, TAS1R3, UCP2, PDX1,
PAX4, NPC1L1, NKX2-2, TCF7L2, PYY, FGFR2, CHRM3, SREBF2, CHGA, FAAH, GRP, ISL1, FOXM1, CCR1, PAX6, CDX2, GAST, PAX2, PPARG
